Factor: CSNK2A1 (casein kinase 2 alpha 1)
Organism: Homo sapiens
Source: GTRD 20.06
Method: at least one ChIP-seq meta-cluster of the factor in the promoter, -1000 to +100 bp from the transcription start site

Bound genes (3393):
A2M-AS1 AADAT AASDH ABCA5 ABCB6 ABCC10 ABCC11 ABCC5 ABCD3 ABCD4 ABCF3 ABHD10 ABHD12 ABHD14A ABHD14A-ACY1 ABHD3 ABHD4 ABHD5 AC002470.1 AC004771.2 AC004771.4 AC004839.2 AC005332.1 AC005523.1 AC005614.1
AC005920.3 AC005944.1 AC006157.1 AC006449.6 AC007686.3 AC007950.2 AC008083.3 AC008686.1 AC008735.1 AC008735.2 AC009088.3 AC009126.1 AC009495.3 AC009812.1 AC009961.1 AC010487.3 AC010719.1 AC010997.5 AC011511.3 AC012588.1 AC012615.1 AC013394.1 AC013565.3 AC015726.2 AC016738.1
AC016773.1 AC016999.1 AC018521.2 AC020910.5 AC020978.4 AC022098.4 AC022364.1 AC022509.3 AC022613.2 AC023310.4 AC024267.6 AC025257.1 AC026471.1 AC027644.3 AC027682.6 AC040914.1 AC040934.1 AC044849.1 AC051619.8 AC064836.3 AC068446.2 AC068580.1 AC068724.1 AC073389.1 AC073957.1
AC074044.1 AC074050.2 AC079305.1 AC079447.1 AC080013.5 AC083843.2 AC084035.1 AC084125.1 AC084809.1 AC087623.2 AC087752.3 AC090360.1 AC091564.6 AC092119.3 AC092720.1 AC092807.3 AC092944.1 AC093152.1 AC093512.1 AC096649.1 AC098850.2 AC099343.2 AC099811.5 AC100778.3 AC100835.1
AC103591.3 AC104187.1 AC104521.1 AC104532.2 AC104564.4 AC110285.5 AC112907.1 AC112907.3 AC115618.1 AC117394.2 AC120024.1 AC129510.1 AC130343.2 AC133550.3 AC134682.1 AC135178.4 AC137630.3 AC139887.4 AC231533.1 AC233280.1 AC233992.3 AC243585.2 AC245014.1 AC245014.3 AC245140.2
AC246785.3 ACAA1 ACACA ACADVL ACAT2 ACIN1 ACLY ACOX3 ACP1 ACTB ACTG1 ACTR2 ACVR2B AD000671.3 ADAM15 ADAMTS1 ADAMTS7P4 ADAMTSL4 ADAP2 ADAR ADAT1 ADCK5 ADD1 ADGRA3 ADGRB3
ADGRL1 ADISSP ADNP ADNP-AS1 ADNP2 ADORA2A ADPRHL1 ADRM1 AF129408.1 AF213884.3 AFAP1L1 AFF1 AFG1L AGL AGO1 AGO3 AGO4 AGPAT3 AGTRAP AHCYL1 AIRIM AJUBA AK2 AK5 AKAP1
AKAP10 AKAP17A AKAP7 AKAP8 AKAP8L AKIRIN1 AKR1A1 AKR1D1 AL008635.1 AL022157.1 AL023803.3 AL049780.2 AL133297.1 AL135905.1 AL137802.2 AL138831.2 AL139099.4 AL139286.2 AL139412.1 AL157392.3 AL157813.1 AL161756.1 AL162734.1 AL353622.2 AL353708.3
AL353801.3 AL355472.3 AL356488.2 AL356859.1 AL358472.4 AL392172.1 AL512288.1 AL512604.3 AL590714.1 AL591845.1 AL627171.1 AL662797.1 AL691403.2 AL691482.3 ALDH1A2 ALDH1A3-AS1 ALDH9A1 ALDOA ALG13 ALG6 ALKBH5 ALKBH8 ALS2 ALYREF AMACR
AMD1 AMDHD2 AMER1 AMFR AMIGO2 AMIGO3 AMZ2 AMZ2P1 ANAPC11 ANAPC13 ANAPC15 ANAPC5 ANGEL1 ANGEL2 ANGPTL6 ANK3 ANKEF1 ANKHD1 ANKIB1 ANKMY1 ANKRD11 ANKRD13B ANKRD13D ANKRD16 ANKRD28
ANKRD52 ANKRD54 ANO10 ANO7 ANP32B AOPEP AP000350.5 AP000769.2 AP001107.2 AP001107.5 AP001160.3 AP001172.1 AP003068.1 AP003068.3 AP1AR AP1G1 AP2A1 AP2B1 AP4S1 AP5Z1 APBA3 APBB2 APEX1 APMAP APOLD1
APPBP2 APRT APTX AQP11 ARCN1 ARF6 ARFGAP2 ARFGEF3 ARGLU1 ARHGAP29-AS1 ARHGAP31-AS1 ARHGAP4 ARHGEF10L ARHGEF11 ARHGEF12 ARHGEF19 ARHGEF37 ARID1B ARID4B ARL6IP6 ARMC10 ARMC5 ARMCX3 ARNT ARPC1B
ARPC5L ARPP19 ARRDC2 ARRDC3 ARSA ASAH1 ASB1 ASB16-AS1 ASCC1 ASCL5 ASF1A ASF1B ASH2L ASIC3 ASPH ASPSCR1 ASXL1 ATAD2 ATAD3A ATAT1 ATF5 ATG10 ATL1 ATN1 ATOSA
ATP23 ATP5F1B ATP5MG ATP6V1A ATP6V1C1 ATP6V1E2 ATP6V1G2 ATP6V1G2-DDX39B ATP9B ATPAF1 ATRN ATXN7 AURKAIP1 AVEN AZI2 B3GALNT2 B3GALT4 B3GALT6 B3GAT3 B3GNT5 B4GALT2 B4GALT3 B4GAT1 B4GAT1-DT B9D1
BACC1 BAD BAG6 BANK1 BARHL1 BAZ2A BBIP1 BBS1 BCAP29 BCAR3 BCL10 BCL2L12 BCL9 BEND6 BEST1 BET1L BEX3 BIRC6 BKGD BLTP2 BMI1 BMP2K BMPR2 BMS1 BMS1P1
BMS1P4 BMS1P4-AGAP5 BNIP1 BOD1L1 BOLA1 BORCS5 BORCS8 BPNT2 BRCA2 BRD2 BRD3OS BRD4 BRF1 BRIX1 BRMS1L BSCL2 BTAF1 BTBD10 BTBD3 BTF3L4 BTG1 BTG3 BTK BTNL12P BUD31
BX284668.6 BZW1 C11orf58 C11orf65 C11orf98 C12orf57 C12orf75 C13orf46 C16orf46 C16orf95-DT C17orf67 C17orf75 C18orf32 C19orf47 C19orf48P C19orf53 C1GALT1C1 C1orf210 C1orf56 C1orf74 C1QBP C1QL4 C1QTNF6 C21orf58 C21orf91
C2orf15 C3orf62 C5orf24 C5orf63 C6orf136 C6orf47 C8orf76 C8orf82 C9orf152 CA11 CA13 CA5BP1 CACNA1D CACYBP CAD CALCOCO1 CALCOCO2 CALD1 CAMK2B CAMSAP2 CAMTA2 CANX CAPG CAPNS1 CAPRIN1
CAPS CAPZA1 CARD19 CASC3 CASD1 CASP3 CASP6 CASTOR3P CBFA2T2 CBLL1 CBLL1-AS1 CBR3 CBR3-AS1 CBX5 CBY1 CC2D1B CCDC106 CCDC112 CCDC117 CCDC12 CCDC134 CCDC144CP CCDC146 CCDC15 CCDC18
CCDC183 CCDC200 CCDC22 CCDC24 CCDC40 CCDC57 CCDC66 CCDC71L CCDC77 CCDC90B CCDC91 CCDC92 CCDC92B CCN1 CCNA2 CCNDBP1 CCNL1 CCNY CCSAP CCT4 CCT8 CD27-AS1 CD320 CD58 CD81
CD81-AS1 CDC16 CDC25B CDC25C CDC42 CDC42BPA CDC42EP3 CDC42SE1 CDCA3 CDH24 CDK1 CDK10 CDK11A CDK12 CDK17 CDK19 CDK2AP1 CDK4 CDK5R1 CDK5RAP3 CDKL3 CDKN1B CDKN2AIP CDKN2D CDR2
CELF6 CELSR3 CEMIP2 CEMP1 CENPA CENPB CEP192 CEP57 CEP57L1 CEP63 CERS5 CETN3-AS1 CFAP184 CFAP20DC CFAP210 CFAP251 CFAP418 CFAP45 CFAP92 CHAC2 CHCHD3 CHD2 CHD8 CHEK1 CHEK2
CHIC2 CHKA CHLSN CHMP1B CHMP2A CHMP3 CHORDC1 CHTF18 CIC CILP2 CIMIP6 CKLF CKLF-CMTM1 CKS1B CKS2 CLASP1 CLDN7 CLEC4OP CLIC1 CLK2 CLK3 CLK4 CLN5 CLPB CLPX
CLTC CLUL1 CMC2 CMTR2 CNBD2 CNDP2 CNIH2 CNNM3 CNOT12 CNOT7 CNPPD1 CNPY2 CNPY4 COA6 COBL COG5 COG7 COG8 COIL COMMD1 COMMD8 COMT COPS3 COQ3 COQ5
COQ6 COQ8A CORO1A COX17 COX19 COXFA4 CPAP CPEB2 CPEB2-DT CPEB4 CPLX2 CPLX3 CPNE1 CPSF1 CPSF4 CRAT CREB3L2 CRELD1 CREM CRLF1 CROCC CRTC2 CRTC3 CRYBG1 CS
CSE1L-DT CSGALNACT2 CSKMT CSNK1A1 CSNK1E CSNK1G3 CSNK2A1 CSNK2A2 CSRNP2 CTBS CTDNEP1 CTNNAL1 CTNNB1 CTNS CTSD CTSZ CTXN1 CU104787.1 CUL5 CUL7 CUL9 CUTA CWC15 CWC25 CXorf38
CYB561 CYB561D1 CYB5D2 CYB5R4 CYCS CYP2D6 CYP2E1 CYP2R1 CYTH2 DALRD3 DANCR DAP3 DAPK3 DAZAP2 DBIL5P DBNDD1 DBNL DCAF16 DCAF17 DCAF6 DCLRE1A DCP2 DCTD DCTN1 DCTPP1
DCUN1D2 DCUN1D3 DCUN1D5 DDAH2 DDI2 DDIT3 DDIT4-AS1 DDX17 DDX19B DDX21 DDX27 DDX39B DDX3Y DDX41 DDX46 DDX56 DDX59 DECR2 DEGS1 DELE1 DENND3 DENND3-AS1 DENND4B DENND5A DEPDC5
DERA DESI1 DFFB DGAT1 DGAT2 DGCR8 DGKA DGKE DGKQ DHFR2 DHPS DHRS11 DHRS13 DHRS4-AS1 DHRS4L2 DHRS7 DHX15 DHX30 DHX35 DHX40 DIABLO DIDO1 DIMT1 DIXDC1 DLAT
DLEU2 DLG1 DLG1-AS1 DLG2 DLG4 DLGAP4 DLK2 DMAP1 DNA2 DNAAF2 DNAAF5 DNAH12 DNAH7 DNAI1 DNAI7 DNAJA1 DNAJB1 DNAJB12 DNAJB14 DNAJB2 DNAJB4 DNAJB5 DNAJB5-DT DNAJC1 DNAJC10
DNAJC5B DNAJC9-AS1 DNAL1 DNM1L DNTTIP2 DOCK6 DONSON DOP1B DPCD DPH5 DPH5-DT DPH7 DPM2 DPP3 DPY19L4 DPYSL2 DRC10 DRC8 DRC9 DRG1 DSCC1 DSN1 DST DTNB DTWD2
DTX2 DUSP18 DUSP19 DUSP28 DUSP8 DUT DUT-AS1 DVL2 DYNC1LI1 DYNC2I1 DYNC2I2 DYNLL1 DYNLL2-DT DYNLRB1 DYNLT3 EAF2 ECHS1 ECI1 EDC4 EEF1A1 EEF2 EEIG1 EFHB EFNA5 EFNB2
EGLN2 EHF EHMT1 EI24 EIF1B EIF2A EIF2B5 EIF3D EIF3K EIF4A1 EIF4A2 EIF4ENIF1 EIF4G1 EIF4G2 EIF5 EIF5A ELF1 ELF3 ELK4 ELMOD2 ELOB ELOC ELP3 ELP5 EMC3
EMC4 EME1 EMG1 EMG1-1 EML3 ENKUR ENO2 ENO3 ENO4 ENOPH1 ENOSF1 ENSG00000004866 ENSG00000064489 ENSG00000115239 ENSG00000128438 ENSG00000139323 ENSG00000141979 ENSG00000144785 ENSG00000145979 ENSG00000154874 ENSG00000158169 ENSG00000159216 ENSG00000166272 ENSG00000167807 ENSG00000169093
ENSG00000170919 ENSG00000175170 ENSG00000176124 ENSG00000176933 ENSG00000178636 ENSG00000178882 ENSG00000179277 ENSG00000180385 ENSG00000181222 ENSG00000184414 ENSG00000186184 ENSG00000186854 ENSG00000196741 ENSG00000196951 ENSG00000197182 ENSG00000197912 ENSG00000203761 ENSG00000203804 ENSG00000204055 ENSG00000204685 ENSG00000205534 ENSG00000205794 ENSG00000213060 ENSG00000213999 ENSG00000214439
ENSG00000215154 ENSG00000215156 ENSG00000215158 ENSG00000215440 ENSG00000215838 ENSG00000215878 ENSG00000220804 ENSG00000223653 ENSG00000223725 ENSG00000224888 ENSG00000224988 ENSG00000225138 ENSG00000225193 ENSG00000225302 ENSG00000225510 ENSG00000225727 ENSG00000225969 ENSG00000226419 ENSG00000226853 ENSG00000227370 ENSG00000227398 ENSG00000227702 ENSG00000227775 ENSG00000227946 ENSG00000228327
ENSG00000228350 ENSG00000228791 ENSG00000228801 ENSG00000229947 ENSG00000230021 ENSG00000230084 ENSG00000230091 ENSG00000230124 ENSG00000231170 ENSG00000231188 ENSG00000231294 ENSG00000231937 ENSG00000232098 ENSG00000232912 ENSG00000233246 ENSG00000233483 ENSG00000233825 ENSG00000233937 ENSG00000234509 ENSG00000234617 ENSG00000234678 ENSG00000236200 ENSG00000236255 ENSG00000237719 ENSG00000237854
ENSG00000239969 ENSG00000240429 ENSG00000241990 ENSG00000242073 ENSG00000244560 ENSG00000244573 ENSG00000244627 ENSG00000244879 ENSG00000245059 ENSG00000245281 ENSG00000245552 ENSG00000245768 ENSG00000245904 ENSG00000246560 ENSG00000247735 ENSG00000248121 ENSG00000248275 ENSG00000248334 ENSG00000248925 ENSG00000249085 ENSG00000249141 ENSG00000249572 ENSG00000249846 ENSG00000250264 ENSG00000250387
ENSG00000250644 ENSG00000250666 ENSG00000251396 ENSG00000251445 ENSG00000251539 ENSG00000251630 ENSG00000253512 ENSG00000253553 ENSG00000253603 ENSG00000253865 ENSG00000254010 ENSG00000254215 ENSG00000254271 ENSG00000254275 ENSG00000254286 ENSG00000254678 ENSG00000254732 ENSG00000254762 ENSG00000254860 ENSG00000255054 ENSG00000255073 ENSG00000255136 ENSG00000255145 ENSG00000255234 ENSG00000255236
ENSG00000255280 ENSG00000255432 ENSG00000255663 ENSG00000256030 ENSG00000256566 ENSG00000257052 ENSG00000257155 ENSG00000257303 ENSG00000257520 ENSG00000257818 ENSG00000257839 ENSG00000258017 ENSG00000258101 ENSG00000258186 ENSG00000258325 ENSG00000258457 ENSG00000258633 ENSG00000258653 ENSG00000258982 ENSG00000259054 ENSG00000259349 ENSG00000259441 ENSG00000259522 ENSG00000259685 ENSG00000259843
ENSG00000260093 ENSG00000260173 ENSG00000260282 ENSG00000260537 ENSG00000260584 ENSG00000260657 ENSG00000260742 ENSG00000260778 ENSG00000260851 ENSG00000260899 ENSG00000261002 ENSG00000261431 ENSG00000261437 ENSG00000261459 ENSG00000261884 ENSG00000262304 ENSG00000262583 ENSG00000262879 ENSG00000263063 ENSG00000263312 ENSG00000263934 ENSG00000264300 ENSG00000264538 ENSG00000264772 ENSG00000264920
ENSG00000265401 ENSG00000266933 ENSG00000266969 ENSG00000267321 ENSG00000267395 ENSG00000267416 ENSG00000267477 ENSG00000267552 ENSG00000267598 ENSG00000269038 ENSG00000269054 ENSG00000269139 ENSG00000269476 ENSG00000269590 ENSG00000269646 ENSG00000269749 ENSG00000269921 ENSG00000269968 ENSG00000270149 ENSG00000270299 ENSG00000270562 ENSG00000270604 ENSG00000270607 ENSG00000271335 ENSG00000271576
ENSG00000272162 ENSG00000272192 ENSG00000272195 ENSG00000272205 ENSG00000272562 ENSG00000272677 ENSG00000272679 ENSG00000272692 ENSG00000272693 ENSG00000272721 ENSG00000272752 ENSG00000272916 ENSG00000273004 ENSG00000273179 ENSG00000273184 ENSG00000273217 ENSG00000273249 ENSG00000273270 ENSG00000274798 ENSG00000274874 ENSG00000274973 ENSG00000275674 ENSG00000276087 ENSG00000276089 ENSG00000276107
ENSG00000276116 ENSG00000276805 ENSG00000277013 ENSG00000277072 ENSG00000277108 ENSG00000277583 ENSG00000277599 ENSG00000277922 ENSG00000278013 ENSG00000278050 ENSG00000278144 ENSG00000278922 ENSG00000278952 ENSG00000278966 ENSG00000278993 ENSG00000279010 ENSG00000279123 ENSG00000279227 ENSG00000279243 ENSG00000279329 ENSG00000279473 ENSG00000279584 ENSG00000279601 ENSG00000279605 ENSG00000279799
ENSG00000279809 ENSG00000279908 ENSG00000280186 ENSG00000280193 ENSG00000280254 ENSG00000280649 ENSG00000280893 ENSG00000280987 ENSG00000281010 ENSG00000281311 ENSG00000281656 ENSG00000282206 ENSG00000282682 ENSG00000282840 ENSG00000282870 ENSG00000282995 ENSG00000283084 ENSG00000283189 ENSG00000283208 ENSG00000283332 ENSG00000283485 ENSG00000283515 ENSG00000283563 ENTPD1-AS1 ENTPD3-AS1
EP300 EPC1 EPC1-AS1 EPHA6 EPHB3 EPHX1 EPN1 EPRS1 EPS15-AS1 EPS8L2 ERBB2 ERBB3 ERBIN ERCC5 ERCC6 ERCC6L2 ERCC6L2-AS1 ERGIC1 ERI2 ERI3 ERVK3-1 ESYT1 ESYT2 ETFA ETFBKMT
ETFRF1 ETV2 ETV6 EVC EXD3 EXOC7 EXOSC3 EXOSC6 EXOSC9 EXTL3 EXTL3-AS1 FADS1 FADS2 FAIM FALEC FAM111A FAM111A-DT FAM117B FAM120AOS FAM131A FAM131B-AS2 FAM133B FAM151B FAM151B-DT FAM161B
FAM162A FAM169A FAM174B FAM174C FAM204A FAM21EP FAM227A FAM228B FAM47E FAM47E-STBD1 FAM53A FAM53B FAM66B FAM76B FAM86KP FANCA FANCB FARP1 FBL FBXL12 FBXL13 FBXL20 FBXL6 FBXO15 FBXO22
FBXO34 FBXO34-AS1 FBXO4 FBXO6 FBXO7 FBXW2 FDX2 FDXR FGFR1OP2 FGFRL1 FHL1P1 FHOD1 FIBP FIS1 FKBP11 FKBP4 FKBP8 FLOT2 FMC1 FMC1-LUC7L2 FN3K FN3KRP FNBP1 FNBP1L FNBP4
FNIP1 FOCAD-AS1 FOXA1 FOXK1 FOXM1 FOXO3 FOXP1 FOXRED1 FRG1HP FRMD8 FRS3 FSTL3 FTCDNL1 FTX FUT8 G3BP1 G3BP2 G6PC3 GAB1 GABARAP GABARAPL2 GABPA GABPB1 GABPB2 GABRA1
GADD45B GADD45G GAL3ST4 GALE GALK2 GALNT3 GANAB GANC GAPDH GARNL3 GART GAS2 GAS5 GBA1 GBA1LP GCAT GCC2 GCFC2 GCN1 GDE1 GEMIN4 GEMIN6 GET1 GET4 GFI1B
GFM2 GFOD3P GFUS GGCX GGPS1 GIGYF2 GIHCG GIT1 GLB1 GLCCI1 GLE1 GLI4 GLIDR GLMP GLRA1 GLUD1 GLUD1P2 GLUD1P3 GLUL GLYATL1 GLYCTK GMNN GMPPB GNAS GNB1L
GNL1 GNPDA1 GNPDA2 GNPTAB GOLM1 GOLPH3L GORAB-AS1 GOSR1 GPAA1 GPBP1L1 GPN2 GPR137 GPR155 GPR157 GPR19 GPR199P GPS2 GPT2 GRAMD1A GRHL2-DT GRHPR GRK6 GRM1 GRPEL2 GRSF1
GSTO1 GSTZ1 GTF2A1-AS1 GTF2A2 GTF2H2C GTF2I GTF2IRD1P1 GTF2IRD2B GTF3C5 GTPBP2 GTPBP8 GTSE1 GTSE1-DT GUF1 GUK1 GULP1 GUSBP1 GUSBP2 GVQW3 H1-4 H2AC12 H2AC13 H2AC20 H2AC6 H2BC12
H2BC18 H2BC21 H2BC4 H2BC7 H3-3A H3-3B H3C1 H3C10 H3C6 H4C16 H4C8 HACD4 HAMP HAP1 HAPSTR1 HAUS3 HAUS6 HAX1 HCFC1R1 HCG18 HCG27 HDAC10 HDAC11 HDAC4 HDAC7
HDGFL3 HEATR6 HEBP2 HECTD2 HELZ2 HERC4 HERPUD1 HES4 HEXIM2 HGH1 HIF1A-AS3 HILPDA HILPDA-AS1 HINFP HIPK3 HIST2H2AA4 HIVEP1 HIVEP2 HLA-DMA HMBOX1 HMGB1 HMGN1 HMGN2 HMGN3-AS1 HNF4G
HNRNPA0 HNRNPA1 HNRNPA3 HNRNPD HNRNPDL HNRNPF HNRNPH1 HNRNPH3 HNRNPK HNRNPL HNRNPR HOMER1 HOMER3 HOOK2 HOXB13 HOXC13 HP1BP3 HPN HS3ST1 HS3ST2 hsa-mir-423 HSCB HSD11B2 HSF1 HSF5
HSPA12A HSPA1B HSPA4 HSPA5 HSPA5-DT HSPA8 HSPB1 HSPE1 HSPE1-MOB4 HSPG2 HTR1A HTR5A HTT HUS1 HUWE1 HYPK IBA57 IBA57-DT ICAM3 ICE2 IDE IDH3B IDI1 IDS IDUA
IFI27L1 IFT172 IFT20 IFT22 IFT46 IFT74 IGSF8 IKZF4 IL11RA IL17RB IL4I1 IL5RA IL6ST IMP4 IMPA1 IMPACT IMPDH2 INAFM1 INAFM2 INCA1 ING3 ING5 INPP5E INPP5K INPPL1
INTS13 INTS3 INTS6 INTS6-AS1 INTS7 INTS9 IP6K1 IPO11 IPO4 IPO8 IQANK1 IQCC IRF2BP2 IRF3 IRF7 IRF9 IRX3 ISG15 ISLR2 IST1 ISY1 ITFG1 ITFG2 ITFG2-AS1 ITGB1
ITGB1-DT ITGB4 ITGB5 ITK ITPRID2 IVNS1ABP JMJD1C JMJD4 JPT1 JSRP1 KANK1 KANK3 KANSL1 KANSL1L KANSL2 KAT14 KAT2B KATNA1 KATNB1 KCND1 KCTD11 KCTD13 KCTD14 KCTD15 KCTD7
KDM1A KDM4A KDM4D KDM5A KDM5B KDM6A KDSR KDSR-DT KHDRBS3 KIAA0319 KIAA0586 KIAA1191 KIF11 KIF1B KIF1C KIF22 KIF2C KIF3A KLC2 KLF10 KLF3 KLF5 KLF6 KLHDC10 KLHL20
KLHL36 KLK2 KLRG1 KMT2C KMT2D KMT2E KMT5A KNTC1 KRABD2 KRIT1 KRT18 KRT8 KRTCAP2 KRTCAP3 KSR2 LACTB LAMTOR1 LAMTOR4 LANCL2 LARP4 LARP4B LARP4B-DT LARS2 LATS1 LBHD1
LBR LCDR LCOR LDHA LDHD LDLR LENG1 LENG8 LENG8-AS1 LETMD1 LHB LHFPL4 LIAS LIAT1 LIFR LIG4 LIMCH1 LIMK2 LIN37 LIN54 LINC00240 LINC00471 LINC00612 LINC00652 LINC00659
LINC00667 LINC00847 LINC00886 LINC00960 LINC01132 LINC01145 LINC01229 LINC01409 LINC01635 LINC01637 LINC01778 LINC02029 LINC02166 LINC02168 LINC02210 LINC02482 LINC02845 LINC03009 LIPT2 LIPT2-AS1 LITATS1 LIX1L LMAN1 LNP1 LNPEP
LOC100422399 LOC100505942 LOC100652758 LOC100996437 LOC101927702 LOC101928053 LOC101929270 LOC101929566 LOC105274304 LOC105369167 LOC105369728 LOC105371062 LOC105372430 LOC105372705 LOC107984010 LOC107984851 LOC107986277 LOC124900193 LOC124900275 LOC124900339 LOC124902108 LOC124902280 LOC124902629 LOC124903031 LOC124903667
LOC124904048 LOC124904154 LOC124904411 LOC124904642 LOC124904974 LOC124905134 LOC124909376 LOH12CR2 LONP2 LPGAT1 LPGAT1-AS1 LPXN LRATD2 LRCH1 LRCH3 LRIF1 LRIG2 LRIG2-DT LRP11 LRP3 LRR1 LRRC14 LRRC28 LRRC37A3 LRRC37B
LRRC58 LRRC8E LRRK1 LRSAM1 LSM11 LSM14A LSM4 LSR LTAP1 LTBP3 LTBP4 LTO1 LTV1 LYPLA1 LYPLA2 LYPLAL1 LYPLAL1-DT LYRM1 LYRM9 LYST LZTR1 LZTS2 LZTS3 M6PR MACROH2A1
MAD2L1BP MAFTRR MAGED1 MAGED2 MAGI1 MAGOHB MAK16 MALAT1 MALT1 MAML1 MAML3 MAMSTR MAN1A2 MAP1A MAP2K2 MAP2K7 MAP3K12 MAP4K1 MAP4K4 MAP4K5 MAP7D1 MAP9 MAPK14 MAPK3 MAPK6
MAPK6-DT MAPK8IP1 MAPK8IP2 MAPT MARCHF6 MARF1 MARK1 MARS2 MARVELD2 MAST1 MASTL MATN1 MATR3 MAU2 MB MBD1 MBD3 MBD3L1 MBD4 MBD6 MBLAC2 MBP MCCC1 MCEE MCM5
MCM9 MCMBP MCOLN1 MCRIP1 MCRIP2 MCTS1 MCUR1 MDM2 MDM4 MDP1 MED11 MED16 MED17 MED22 MED26 MED29 MEF2D MEIG1 MEMO1P4 MEN1 MERTK MESP1 METAP2 METTL13 METTL16
METTL8 MEX3B MFF MFN1 MFN2 MFSD1 MFSD11 MGAT1 MGME1 MGMT MGRN1 MIA3 MIB1 MICAL3 MICU1 MICU3 MIDN MIEF2 MIF4GD MIF4GD-DT MIPOL1 MIR1538 MIR17HG MIR191 MIR193BHG
MIR194-2HG MIR22HG MIR3143 MIR3178 MIR3190 MIR3613 MIR3650 MIR3944 MIR425 MIR4258 MIR4259 MIR4449 MIR4512 MIR4515 MIR4519 MIR4530 MIR4638 MIR4664 MIR4727 MIR4733 MIR4733HG MIR4734 MIR4754 MIR5087 MIR5188
MIR548AL MIR548AW MIR5695 MIR616 MIR6759 MIR7-3 MIR7-3HG MIR762HG MIR9-3HG MIR933 MIR99AHG MIS18A MIX23 MKNK1 MKNK2 MKRN2OS MLF2 MLLT10 MMACHC MME MMP16 MMP24OS MOB4 MON1A MON1B
MOSMO MOSPD2 MPC1 MPC2 MPHOSPH10 MPHOSPH9 MPI MPV17L2 MRAS MRFAP1 MRFAP1L2 MRI1 MRM1 MRM2 MROH1 MRPL15 MRPL17 MRPL24 MRPL27 MRPL28 MRPL33 MRPL41 MRPL48 MRPL53 MRPS12
MRPS15 MRPS27 MRPS28 MRPS30 MRPS30-DT MRTFB MSH2 MSH5 MSH5-SAPCD1 MSL1 MSL2 MSL3 MSL3P1 MSMP MSTO1 MT-CO1 MT-RNR1 MT-RNR2 MT-TA MT-TC MT-TE MT-TF MT-TN MT-TQ MT-TT
MT-TV MT-TW MT-TY MTA3 MTCO3P12 MTF2 MTFR2 MTG1 MTG2 MTHFS MTIF2 MTMR10 MTMR2 MTMR4 MTNAP1 MTO1 MTRES1 MTRF1L MTX2 MVK MXD3 MXRA7 MYBBP1A MYCBP MYCBP2
MYD88 MYG1 MYL6 MYL6B MYL6B-AS1 MYNN MYO19 MYO1C MYOM2 MZF1 MZT2B N4BP2 NAA20 NAA35 NAA50 NAAA NAB1 NAMPT NANOS1 NANP NAPEPLD NAPRT NARF NARF-AS2 NARS1
NARS2 NAT14 NAV2 NBPF11 NBPF12 NCAPG NCAPH NCBP1 NCK1 NCOA7 NCOR2 NDEL1 NDRG1 NDST2 NDUFA10 NDUFA12 NDUFA3 NDUFA6-DT NDUFAF3 NDUFAF6 NDUFB6 NDUFC1 NDUFS5 NDUFV3 NEAT1
NECAB3 NEK7 NEK9 NELFA NELFCD NES NET1 NEU1 NEU3 NEUROD4 NF1 NFAT5 NFATC1 NFE2L2 NFE2L3 NFIA NFKB1 NFKB2 NFKBIA NFKBIL1 NFKBIZ NFRKB NFS1 NFX1 NFYC
NGEF NGLY1 NGRN NHSL3 NIBAN2 NICN1 NIP7 NIPSNAP2 NISCH NIT2 NKAIN3 NKIRAS2 NKX2-1 NKX3-1 NLGN1 NLRX1 NMBR NME6 NMRAL1 NMRK1 NOB1 NOD1 NOP2 NOP56 NOSIP
NOVA1 NOVA1-DT NPM1 NPM3 NR1H2 NR2C2AP NR2F6 NRBP2 NRIP2 NRN1L NRP1 NRSN2 NSD3 NSFL1C NSG2 NSL1 NSMF NSRP1 NSUN3 NSUN6 NUBP1 NUBP2 NUBPL NUCB2 NUDT1
NUDT16-DT NUDT16L1 NUDT16L2P NUF2 NUP155 NUP62 NUP85 NVL NWD1 NXF1 NXT2 OARD1 OAZ1 OCIAD1 ODR4 OGA OGDH OLA1 OPA3 OR6L2P OR7E14P OSBP OSBP2 OSBPL6 OSGEP
OSGIN2 OTOP2 OTUD4 OXSM P2RX4 P4HA1 P4HB P4HTM PA2G4 PABPC4 PABPN1 PACRG PACS2 PAF1 PAFAH1B1 PAFAH2 PAIP2 PAK2 PAK4 PALS1 PANK4 PAPSS1 PARD6B PARD6G-AS1 PARK7
PARP16 PARP3 PATZ1 PAXIP1 PAXIP1-DT PBLD PCAT7 PCBD2 PCBP1 PCBP1-AS1 PCBP4 PCED1B PCF11 PCGF3 PCGF3-AS1 PCMTD1 PCNP PCNX4 PCYOX1 PCYT1A PCYT2 PDCD2 PDCD2L PDCD6 PDCL3
PDE7A PDHB PDIK1L PDK3 PDSS1 PDSS2 PDXDC1 PDXK PELO-AS1 PEMT PEX13 PFN1 PFN4 PGAP2 PGAP3 PGBD5 PGLS PGLS-DT PGM2L1 PGM3 PHACTR2 PHAF1 PHC2 PHF23 PHF3
PHIP PHKB PHKG2 PHLDA1 PHOSPHO2 PHPT1 PHRF1 PHYKPL PI4KB PIAS3 PIDD1 PIGB PIGQ PIGV PIGW PIH1D1 PIK3C2A PIK3CA PIK3CA-DT PIK3CB PIK3IP1 PIK3R2 PIM2 PIP4K2B PIP5KL1
PISD PITPNA-AS1 PJVK PKD2 PKMYT1 PKP4 PLA2G12A PLAA PLCB4 PLD3 PLEC PLEKHA7 PLEKHG2 PLEKHG5 PLEKHM1 PLK2 PLOD3 PLPPR2 PLS1 PLSCR3 PMAIP1 PMF1 PMF1-BGLAP PMM1 PMS2
PMS2P4 PMVK PNLDC1 PNP PNPLA6 PNPLA7 PNRC1 PNRC1-DT POC1B-GALNT4 PODXL2 POFUT4 POLA2 POLB POLD1 POLD2 POLD3 POLG POLG-DT POLG2 POLH POLN POLR2C POLR2H POLR2L POLR3C
POLR3G POLR3GL POLR3K POM121C POMT1 POMT2 POMZP3 POP5 POR PPA2 PPAN PPAN-P2RY11 PPFIA3 PPHLN1 PPIA PPIF PPIL2 PPIL3 PPM1A PPM1D PPM1M PPOX PPP1CA PPP1CB PPP1R37
PPP1R8 PPP2R2A PPP2R5A PPP3CA PPP3CA-DT PPP3CB PPP3CB-AS1 PPP4R3A PRAF2 PRDM11 PRDM4 PRDX5 PRELID3B PRICKLE3 PRIMPOL PRKAB1 PRKAB1-AS1 PRKACA PRKACB PRKAG1 PRKAR1A PRKAR2A-AS1 PRKCZ PRKCZ-DT PRKD2
PRKN PRKRA PRMT2 PRPF31 PRPF39-DT PRPF40A PRPSAP2 PRR12 PRR3 PRRC1 PRRT2 PRXL2C PSAT1 PSEN1 PSEN2 PSMA3 PSMA6 PSMA7 PSMB10 PSMB3 PSMB5 PSMB8 PSMB9 PSMC3 PSMD11
PSMD12 PSMD2 PSMG1 PSPH PSTK PTAR1 PTBP1 PTBP3 PTCD1 PTCD2 PTDSS2 PTGES3 PTGR2 PTGR3 PTMA PTOV1 PTOV1-AS1 PTP4A1 PTPA PTPN2 PTPRA PTPRE PUM2 PURA PUS7L
PWWP3A PXN-AS1 PYCR2 PYGB PYGO2 PYM1 PYROXD2 QSER1 R3HDM2 R3HDM2-DT RAB11A RAB11FIP3 RAB14 RAB18 RAB1B RAB23 RAB2A RAB2B RAB33B RAB35-AS1 RAB3C RAB3IP RAB3IP-DT RAB5A RAB6C
RAB6D RAB7A RABEP2 RABEPK RABGEF1 RABIF RABL6 RAD1 RAD23B RAD51C RAD52 RAD54B RAD9A RAD9B RAE1 RAF1 RALGAPA2 RALGAPB RALGDS RANBP2 RANBP9 RANGAP1 RANGRF RAP1GDS1 RAPGEF1
RAPGEF2 RAPGEFL1 RAPH1 RARA RASAL2 RASAL2-AS1 RASSF1 RASSF4 RASSF5 RB1 RB1-DT RB1CC1 RBAKDN RBBP4 RBBP6 RBCK1 RBFA RBIS RBM12 RBM12B RBM12B-DT RBM14 RBM14-RBM4 RBM25 RBM28
RBM3 RBM4 RBM4B RBM5 RBM6 RBM7 RBM8A RBMX RC3H1 RC3H1-DT RCBTB2 RCCD1 RCHY1 RDH13 REEP5 REL RELB RERE REST RETREG2 REV3L RFC3 RFC4 RFESD RFK
RFX1 RFX5 RFXANK RGS3 RHEB RHNO1 RHOF RHOH RHOQ RHOT2 RHPN1 RHPN1-AS1 RIC8A RILP RIMS1 RIN1 RIPOR1 RIT1 RLIG1 RMC1 RMDN1 RMI1 RMND5B RN7SL1 RN7SL181P
RN7SL2 RNA5S17 RNA5SP146 RNA5SP60 RNASE4 RNASET2 RNF10 RNF115 RNF123 RNF14 RNF166 RNF187 RNF19A RNF19B RNF225 RNF38 RNF43 RNF8 RNPC3 RNPC3-DT RNPEP RNPS1 RNU1-108P RNU2-63P RNU4-2
RNU5E-1 RNU6-2 RNU6-513P RNU6-9 RNU6-92P RNU6ATAC RNU7-27P RNVU1-14 RNVU1-21 RNVU1-28 ROBO1 ROCK2 ROGDI ROM1 ROPN1L ROR1 RORA-AS1 RPH3AL RPL10 RPL12 RPL13A RPL17 RPL17-C18orf32 RPL18 RPL19
RPL23 RPL23AP79 RPL24 RPL26 RPL3 RPL31 RPL35A RPL36A RPL41 RPL5 RPL6 RPL7A RPL9 RPLP0 RPP38-DT RPP40 RPS10 RPS15 RPS15A RPS17 RPS19 RPS20 RPS24 RPS26P27 RPS29
RPS3 RPS4X RPS4Y1 RPS5 RPS7 RPS9 RPTOR RRAGC-DT RRAS2 RRM1 RRP15 RRP36 RRP7BP RRP9 RSAD1 RSL1D1 RSPH1 RSRC2 RTL10 RTN3 RTN4 RUFY1 RUFY2 RWDD3-DT RYK
SAP18 SAR1A SARAF SARM1 SARS2 SART1 SAT2 SAV1 SC5D SCAANT1 SCAF11 SCAF8 SCAI SCAMP3 SCAP SCARNA16 SCARNA2 SCG3 SCN2B SCNN1A SCNN1G SCO2 SCOC SCRIB SCRT1
SCYL1 SDAD1P1 SDCBP SDF4 SDHAP1 SDHAP2 SEC11A SEC14L1 SEC22A SEC22B SEC23B SEC24B-AS1 SEC24C SEC61G SEC61G-DT SEC62 SECISBP2 SEH1L SELENOH SELENOOLP SELENOW SEM1 SEMA4C SEPTIN7 SEPTIN7P9
SEPTIN9 SERAC1 SERBP1 SERINC4 SERP1 SERTAD1 SERTAD3 SERTAD3-AS1 SESN1 SETBP1 SETD1A SETD2 SETD4 SETD5 SETD6 SETDB1 SF1 SF3B1 SF3B2 SF3B3 SF3B4 SFI1 SFR1 SFXN1 SGF29
SGK1 SGPL1 SGSM2 SH2B1 SH2B2 SH2D4A SH2D6 SH3BP2 SH3YL1 SHBG SHISA4 SHISA5 SHLD2 SHOC2 SHPK SHROOM3 SIL1 SIPA1 SIRT7 SIVA1 SIX4 SIX5 SKA1 SKAP2 SKP1
SLBP SLC10A5 SLC12A2 SLC12A2-DT SLC16A13 SLC19A1 SLC20A2 SLC22A15 SLC25A10 SLC25A17 SLC25A21 SLC25A24 SLC25A25 SLC25A28 SLC25A4 SLC25A51 SLC25A6 SLC29A3 SLC2A11 SLC2A4RG SLC30A4 SLC30A5 SLC33A1 SLC35A2 SLC35B2
SLC35E2B SLC35G5 SLC36A4 SLC37A1 SLC37A4 SLC38A10 SLC38A2 SLC38A2-AS1 SLC39A1 SLC39A13 SLC39A9 SLC3A2 SLC44A4 SLC45A4 SLC48A1 SLC50A1 SLC52A2 SLC5A2 SLC9A1 SLC9A3-OT1 SLC9D1 SLFN5 SLIRP-OT1 SLMAP SMAD1
SMARCAD1 SMARCAD1-DT SMARCC1 SMC5 SMG1P1 SMG1P3 SMG6 SMG7 SMG7-AS1 SMIM14 SMIM14-DT SMIM15 SMIM23 SMIM30 SMN2 SMNDC1 SMPD4 SMPDL3B SMUG1 SMURF2 SNAP25-AS1 SNAP47 SNAPC2 SNAPC5 SNHG11
SNHG12 SNHG20 SNHG21 SNHG25 SNHG32 SNHG5 SNHG8 SNORA16A SNORA18 SNORA24 SNORA24B SNORA26 SNORA38 SNORA48 SNORA50C SNORA57 SNORA68 SNORA71E SNORA73A SNORA73B SNORD104 SNORD15A SNORD2 SNORD24 SNORD43
SNORD48 SNORD49A SNORD5 SNORD50B SNORD54 SNORD58A SNORD58B SNORD59A SNORD60 SNORD73A SNRNP200 SNRNP25 SNRNP40 SNRNP70 SNTB2 SNU13 SNX16 SNX19 SNX3 SNX5 SOAT1 SOCS2 SON SOX13 SOX2-OT
SP1 SP2 SPAG4 SPAG5 SPAG7 SPAG8 SPATA1 SPATA13 SPATA20 SPECC1L SPIN2B SPIRE2 SPOUT1 SPRED3 SPRING1 SPRY1 SPSB3 SPTAN1 SPTLC1 SPTY2D1 SRA1 SRCIN1 SREBF2 SRP72 SRR
SRRM1 SRRM2 SRRM2-AS1 SRRT SRSF10 SRSF2 SRSF3 SRSF4 SRSF5 SRSF7 SRSF9 SS18L1 SSBP2 SSBP3 SSBP4 SSC4D SSR1 SSU72 ST3GAL1 ST3GAL3 ST6GALNAC4 ST6GALNAC6 ST7-OT4 ST7L STAG3L5P
STARD7 STC2 STEAP1 STEAP2 STEAP2-AS1 STIM1 STIM1-AS1 STIM2 STIM2-AS1 STIP1 STK40 STMP1 STPG2 STRADA STRAP STT3A STYX SUB1 SUDS3 SUFU SUGCT SUGT1 SUGT1-DT SUMF2 SUPT4H1
SUPV3L1 SURF6 SUZ12 SVBP SWT1 SYCE2 SYCE3 SYNCRIP SYNE4 SYNGAP1 SYNGR4 SYNRG TAB2 TACC2 TADA1 TADA2A TAF1 TAF10 TAF13 TAF1D TAF4 TAF6 TAFA2 TAOK2 TAP2
TAPBPL TAPT1 TARS1 TASOR TATDN3 TAX1BP1 TAX1BP1-AS1 TBC1D10B TBC1D13 TBC1D16 TBC1D22A TBC1D25 TBC1D5 TBCD TBK1 TBL1XR1 TBP TBX1 TC2N TCAF1 TCAIM TCEAL4 TCF12 TCF25 TCTA
TDP2 TEF TEFM TENT4A TERF2 TES TESK1 TEX14 TEX30 TEX38 TFAP4 TFPI TGFBR1 TGFBR3L TGOLN2 THAP1 THAP2 THAP3 THBS1 THBS3-AS1 THEM4 THOC1 THRB TIAL1 TICRR
TIGD3 TIMM13 TIMM21 TIMM29 TIMM50 TINF2 TIPARP TIPIN TJP1 TK2 TLCD2 TLCD3A TLCD3B TLE3 TLK2 TM2D3 TM7SF2 TMC4 TMC6 TMCO1 TMCO6 TMED10 TMED4 TMEFF2 TMEM116
TMEM120A TMEM126B TMEM128 TMEM134 TMEM14B TMEM14B-DT TMEM167A TMEM167B-DT TMEM179B TMEM223 TMEM230 TMEM237 TMEM254 TMEM259 TMEM260 TMEM33 TMEM35B TMEM39A TMEM41B TMEM62 TMEM69 TMEM70 TMEM87A TMEM9 TMPPE
TMUB2 TMX2 TMX2-CTNND1 TNFAIP1 TNFAIP8 TNIP2 TNPO1 TNRC18 TNS2-AS1 TOB1 TOB1-AS1 TOB2 TOM1 TOMM40 TONSL TOR1AIP1 TP53BP1 TP53BP2 TP53I11 TP53INP1 TPD52 TPPP TPR TPT1 TRAF3IP2-AS1
TRAF4 TRAF7 TRAIP TRAM2 TRAM2-AS1 TRAPPC14 TRIM11 TRIM16 TRIM21 TRIM24 TRIM3 TRIM39 TRIM41 TRIM46 TRIM52 TRIM56 TRIM59 TRIM69 TRIM7 TRIM8 TRIM9 TRIP6 TRMO TRMT112 TRMT1L
TRMT44 TRNT1 TRPM7 TRPS1 TRPV6 TSACC TSC1 TSC22D1 TSC22D1-AS1 TSEN15 TSEN34 TSGA10 TSLIG1 TSNARE1 TSPAN10 TSPAN31 TSPAN4 TSPAN7 TSR1 TSSC4 TSSK3 TSTD1 TSTD2 TTC27 TTC39A
TTC6 TTI2 TTK TTLL12 TTLL3 TTPAL TUBA1B TUBA4A TUBB TUBGCP2 TUBGCP5 TUBGCP6 TULP3 TUSC2 TWF1 TXN2 TXNDC12 TXNDC15 TXNIP TXNL1 TXNRD1 TYMS TYSND1 TZMP1 U2AF2
U2SURP U2SURP-AS1 UAP1 UBAC2 UBAP2L UBB UBC UBE2C UBE2D2 UBE2D3 UBE2E2 UBE2E2-DT UBE2E3 UBE2K UBE2L3 UBE2R2 UBE3A UBE4B UBIAD1 UBQLN1 UBQLN1-AS1 UBXN2A UCK1 UCKL1 UGCG
UGDH UGDH-AS1 UIMC1 ULK3 UNC119 UNC13B UNC13D UNKL UNKL-AS1 UPK3B UPK3BP1 UQCC3 UQCRQ URGCP URM1 USF1 USF2 USH1G USP13 USP15 USP21 USP22 USP25 USP3 USP39
USP40 USP45 USP46 USP48 USP49 USP53 USP54 USP8 USPL1 UTP3 UVSSA VANGL1 VAPA VARS1 VARS2 VCP VDAC3 VEZF1 VMA21 VMA22 VMO1 VOPP1 VPS13D VPS26C VPS29
VPS36 VPS37C VPS39 VPS45 VPS4A VPS51 VPS72 VPS9D1 VSIG10 VTI1B VWA7 VWA8-AS1 WARS2 WARS2-AS1 WASH3P WASHC2A WBP1 WBP2 WBP4 WDR24 WDR27 WDR3 WDR37 WDR41 WDR43
WDR44 WDR45 WDR46 WDR5 WDR7 WDR75 WDR81 WDR82 WDR83 WDR83OS WDSUB1 WFS1 WIZ WNK4 WNT2B WWP2 XBP1 XKR9 XPNPEP3 XPO4 XPO5 XRCC4 XRCC5 XRCC6 XYLB
YAF2 YBX1 YBX1P7 YIPF7 YJU2 YJU2B YKT6 YME1L1 YPEL5 YWHAE YWHAQ YWHAZ YY1 YY1AP1 Y_RNA Z93930.2 ZAR1L ZBED5 ZBED5-AS1 ZBED6 ZBTB10 ZBTB11 ZBTB2 ZBTB34 ZBTB35
ZBTB37 ZBTB4 ZBTB44 ZBTB44-DT ZC3H10 ZC3H12C ZC3H6 ZCCHC14 ZCCHC7 ZCWPW2 ZDHHC5 ZEB1 ZEB1-AS1 ZFAND1 ZFAND2A ZFAND5 ZFAND6 ZFAT ZFC3H1 ZFP1 ZFP30 ZFP36 ZFP36L1 ZFP62 ZFP69B
ZFP90 ZFP91 ZFTRAF1 ZFX ZFX-AS1 ZFY ZFYVE16 ZFYVE26 ZKSCAN1 ZKSCAN4 ZMAT2 ZMAT3 ZMYM4 ZMYND10 ZMYND8 ZNF100 ZNF12 ZNF133 ZNF143 ZNF143-AS1 ZNF18 ZNF181 ZNF2 ZNF207 ZNF213
ZNF213-AS1 ZNF217 ZNF219 ZNF227 ZNF236 ZNF236-DT ZNF248 ZNF251 ZNF254 ZNF271P ZNF276 ZNF280D ZNF302 ZNF324 ZNF329 ZNF331 ZNF335 ZNF33B ZNF34 ZNF343 ZNF346 ZNF35 ZNF354B ZNF358 ZNF362
ZNF391 ZNF396 ZNF397 ZNF398 ZNF41 ZNF410 ZNF417 ZNF419 ZNF429 ZNF43 ZNF438 ZNF449 ZNF451 ZNF460 ZNF460-AS1 ZNF461 ZNF490 ZNF493 ZNF511 ZNF511-PRAP1 ZNF513 ZNF514 ZNF517 ZNF518A ZNF529
ZNF543 ZNF544 ZNF548 ZNF567 ZNF568 ZNF580 ZNF581 ZNF584 ZNF586 ZNF606 ZNF606-AS1 ZNF607 ZNF610 ZNF613 ZNF614 ZNF622 ZNF649 ZNF653 ZNF664 ZNF672 ZNF677 ZNF687-AS1 ZNF689 ZNF701 ZNF706
ZNF714 ZNF717 ZNF736 ZNF747 ZNF75D ZNF768 ZNF77 ZNF773 ZNF775 ZNF778 ZNF778-DT ZNF780A ZNF781 ZNF782 ZNF786 ZNF787 ZNF790 ZNF793 ZNF793-AS1 ZNF8-DT ZNF800 ZNF816 ZNF816-ZNF321P ZNF821 ZNF829
ZNF83 ZNF830 ZNF839 ZNF84 ZNF84-DT ZNF875 ZNF880 ZNF888 ZNF91 ZNHIT1 ZNHIT2 ZNHIT6 ZNRF1 ZSCAN18 ZXDB ZYX ZZEF1 ZZZ3
